Organism: Caenorhabditis elegans
Source: Alliance of Genome Resources curated wild-type expression

Genes expressed here (1):
- dig-1 (Mesocentin): (Nematoda Life Stage, in situ reporter) PMID:16887823

Structure: SM2R.paa
post-embryonic cell of pedigree SM2R.paa
Identifier: WBbt:0007333
Parent terms: is a post-embryonic cell
